# Organelle Assembly (GO:0070925)

Organism: Homo sapiens
Source: Enrichr library GO Biological Process 2026
Set type: genes annotated to a Gene Ontology biological process
Resource: http://www.geneontology.org/

Genes (359):
ABCA3, ABCB6, ABCC4, ABLIM1, ABLIM3, ACTR2, ACTR3, AHI1, ALKBH5, ALPK1, AMBRA1, AP1B1, AP1G1, AP1M1, AP1S1, AP1S2, AP1S3, AP3B1, AP3D1, AP3M1, AP3S1, AP3S2, AP4M1, AR, ARF4,
ARL13B, ARL3, ARL6, ARMC9, ASAP1, ATAT1, ATG10, ATG101, ATG12, ATG13, ATG14, ATG16L1, ATG16L2, ATG2A, ATG2B, ATG3, ATG4A, ATG4B, ATG4C, ATG4D, ATG5, ATG7, ATG9A, ATG9B, ATP2A2,
ATP6V0D1, ATP6V1D, AVIL, B9D1, B9D2, BBIP1, BBS1, BBS2, BBS4, BBS5, BBS7, BBS9, BECN1, BECN2, C2CD3, CAPRIN1, CC2D2A, CCDC15, CCDC28B, CCDC57, CCDC66, CCNO, CD34, CDC14A, CDC14B,
CDC14C, CEP126, CEP131, CEP162, CEP164, CEP19, CEP20, CEP250, CEP290, CEP41, CEP70, CEP83, CEP89, CFAP161, CFAP184, CFAP20, CFAP221, CFAP263, CFAP298, CFAP47, CFAP53, CFAP54, CFAP58, CFAP70, CHMP1A,
CHMP1B, CHMP2A, CHMP2B, CHMP3, CHMP4A, CHMP4B, CHMP4C, CHMP5, CHMP6, CHMP7, CIBAR1, CIBAR2, CILK1, CORO1A, CPAP, CPLANE1, CPLANE2, CUL1, DCDC2, DISC1, DNAAF1, DNAH5, DNAI2, DNMBP, DRC2,
DUSP23, DYNC2H1, DYNC2I1, DYNC2I2, DYNLT2B, DZIP1, DZIP1L, EHD1, EHD2, EHD3, EHD4, ELAPOR1, ELMOD1, ELMOD3, EMC6, ERICH3, FAM149B1, FAM161A, FBF1, FBXW5, FBXW8, FHDC1, FLNA, FMR1, FNBP1L,
FOXJ1, FUS, FUZ, FXR1, G3BP1, G3BP2, GABARAP, GABARAPL1, GABARAPL2, GALNT11, GBF1, GORASP2, GSN, HDAC6, HGS, HOATZ, HPS1, HPS3, HPS4, HPS5, HPS6, HYLS1, IFT122, IFT140, IFT172,
IFT20, IFT22, IFT25, IFT27, IFT38, IFT43, IFT46, IFT52, IFT54, IFT56, IFT57, IFT70B, IFT74, IFT80, IFT81, IFT88, INTU, IQCB1, IQUB, IRGM, IST1, JMJD6, KIAA0586, KIAA0753, KIF24,
KIF27, KIF3A, KIF3B, LIAT1, LRRC45, LSM14B, MACIR, MAK, MAP1LC3A, MAP1LC3B, MAP1LC3B2, MAP1LC3C, MCIDAS, MICALL1, MKKS, MKS1, MVB12A, MVB12B, NDUFAF2, NEK1, NME7, NME8, NOTCH1, NPHP3, NSFL1C,
NUDCD3, OCRL, OFD1, PACS2, PARVA, PCM1, PCNT, PDCD6IP, PIBF1, PIK3C3, PLA2G3, PLK4, POC1A, POC1B, PSPC1, PTPDC1, PTPN23, RAB11A, RAB14, RAB17, RAB19, RAB1A, RAB1B, RAB23, RAB32,
RAB33A, RAB33B, RAB34, RAB35, RAB38, RAB3IP, RAB43, RAB7A, RAB8A, RAB8B, RABL2B, RB1CC1, RBX1, RFX2, RFX3, RILP, RILPL1, RILPL2, RP2, RPGR, RUFY4, SCLT1, SEPTIN2, SEPTIN7, SKP1,
SNAP29, SNF8, SNX10, SPAG16, SQSTM1, SRPX, SSX2IP, STAM, STAM2, STING1, STK36, STX12, STX7, SYNPO, TBC1D31, TCTN1, TCTN2, TCTN3, TEKT1, TEKT2, TEKT3, TEKT4, TEKT5, TMEM107, TMEM138,
TMEM17, TMEM216, TMEM231, TMEM237, TMEM41B, TMEM67, TOGARAM1, TP53INP1, TP53INP2, TRAF6, TRAPPC14, TRIM32, TSG101, TTBK2, TTC21B, TTC39C, TTC8, TTLL3, TXNDC15, TZMP1, UBAP1, UBQLN1, UBQLN2, UBXN10, UBXN2A,
UBXN2B, ULK1, ULK2, ULK3, UNC119B, USP9X, VMP1, VPS25, VPS28, VPS36, VPS37A, VPS37B, VPS37C, VPS37D, VPS4A, VPS4B, VTA1, WBP2NL, WDPCP, WDR11, WDR19, WDR35, WDR45, WDR45B, WDR90,
WEE2, WIPI1, WIPI2, WNK1, WNK3, YTHDF1, YTHDF2, YTHDF3, ZAR1
